Set: protein modification by small protein conjugation (GO:0032446)
Species: Caenorhabditis elegans
Database: WormEnrichr library Coexpression Predicted GO Biological Process 2018
Set type: genes predicted for the term from their co-expression with genes already linked to it

Genes (46):
nasp-2, pos-1, asfl-1, cas-2, cyb-2.2, sun-1, zipt-2.4, F56F11.4, act-2, wee-1.3, mrg-1, mex-6, gld-3, ced-2, ran-1, mex-5, mei-1, tbp-1, air-1, bath-41, lin-54, sut-6, rfc-3, meg-2, spn-4,
tdpt-1, tsp-12, npp-19, npp-18, dscc-1, taf-11.3, cyb-1, efl-1, T19H12.2, plk-1, dvc-1, fsn-1, cdc-25.1, cyb-2.1, ari-1.4, pcn-1, pie-1, cfp-1, rga-3, rpt-1, rad-51
